Set: undecane
Species: Homo sapiens
Database: Harmonizome dataset CTD Gene-Chemical Interactions
Description: A straight-chain alkane with 11 carbon atoms. (Chemical Entities of Biological Interest Ontology, CHEBI_46342)
Link: http://ctdbase.org/detail.go?type=chem&acc=C022884
Set type: chemical
Association: gene-chemical associations by manual literature curation
Measurement: association by literature curation

Genes (197):
HSPB6, DDIT3, DAB2, PODXL, XCL1, OAT, CSNK2A1, MTARC2, SLC11A2, GCH1, CXCL1, JUNB, CTH, LYPLA1, GJA4, SNCG, CP, SCARB1, MYC, TXNRD1, MT1A, SERPINE1, ENPEP, TWIST1, ADAMTS1,
NFIL3, TFAM, HOMER2, FCGR2B, FOSL1, DNASE2, GLS, NTRK2, ADCY4, TNMD, BTG2, BHLHE40, PGK1, ABTB2, CCL2, CDH22, PTPN21, CCN1, HMGCR, CEBPB, CBR1, CYP1B1, ADCY3, LPAR1, CD14,
NRN1, PTGS2, ERG, MAGT1, ERBB2, TCF4, RGS2, OLFM1, RETSAT, AQP9, CPA3, PCP4, DDB1, B3GALT4, RBP2, STS, DNASE1L3, BDNF, RGS5, OCM, MAP3K1, NR4A3, PKM, AREG, ZFP36,
LPL, SORBS2, PLSCR1, SCN3A, EEF2K, KLF5, NRDC, GJB5, FDFT1, PLVAP, TGM2, NEFM, FGL2, PLAUR, MADD, SLPI, LSR, BHLHE41, RASD1, TSN, SLC37A4, NPTX1, GPX3, DIO2, PDZK1IP1,
RYK, MGAT1, HBEGF, TPI1, MAOB, ITPR3, IL6, FBN1, GAP43, TGM1, CDKN1A, HOMER1, SMPD3, DEAF1, MYH11, ST3GAL2, KDR, SLC1A1, MAP2K5, ASCL2, KCNJ8, CASP2, RHOB, ACP3, DLG2,
CDC25B, PSAP, SHOX2, UCHL3, SERPINI1, NME1, VIM, ENPP3, ATF3, SPTBN2, JUN, CCL20, MGP, CD82, EGR4, C1S, UBE2D3, SLCO3A1, SLC25A27, IP6K1, CLIC4, FXYD1, HBB, CAMKK1, DES,
PLPP1, NR4A1, TDG, PDK1, CDH1, CD53, TAGLN, PTHLH, CEBPD, NPY, GREM1, AP3M2, CCL17, PANK4, IGF1, BCL2A1, PROM2, VEGFC, CXCL2, IPO13, NR1D1, CYP11A1, HDGF, DUSP1, SLC35E4,
ARC, FGF13, TYRO3, IVL, PRKAR2B, CAPN1, TIMP1, NR4A2, ENPP2, GNG11, CNN1, ATP1A2, MVK, COL5A3, SLC16A3, GNAI1, SPARCL1, CD93, GNB2, ATP6AP1, LIMK2, RUNX1
